# Pbx2

Organism: Mus musculus
Source: miEAA, miRTarBase mature

microRNAs (7):
- mmu-miR-208b-3p
- mmu-miR-208a-3p
- mmu-miR-329-3p
- mmu-miR-3078-5p
- mmu-miR-1903
- mmu-miR-362-3p
- mmu-miR-499-5p
